# MGA (MAX dimerization protein MGA)

Organism: Homo sapiens
Source: ChEA3 tissue library, retina
Content: genes co-expressed with the factor in samples of this tissue

Co-expressed genes (300):
GON4L, MLH3, HERC1, NRSN1, RP11-701H24.9, GPHN, ZNF236, HEATR5B, DNAH14, CHD9, ZNF573, NFATC3, AQR, ZNF407, EYS, BDP1, SFMBT1, CEP350, CASP8AP2, ASH1L, WDR74, DMXL2, FAM135A, ABCA10, DHTKD1,
GAPVD1, SYNE2, BIRC6, HACE1, CEP295, UBE3A, UBR1, EML5, PTK2, HYCC2, GALK2, CDK13, HERC2, ZBTB11, STRBP, SUZ12P1, ATR, BRAF, RBSN, SMU1, PIK3R4, BRWD1, ERCC6L2, PCCA, HAPSTR1,
RANBP17, RALGAPA1, H4C15, DENND4C, ZZZ3, MYO9A, TBC1D31, MAP3K4, CHD2, ZNF644, RTTN, CSPP1, MKLN1, RNGTT, ZNF543, ATM, SCAF8, TMEM67, SMG1P3, RP11-98J23.2, MYCBP2, ZFAT, RANBP2, ZNF717, SETX,
TRAPPC8, CPLANE1, ZBTB40, SNRPGP4, ZNF451, VPS13C, NAB1, TOGARAM1, DYNC2H1, DOCK4, PTPN4, DENND4A, LYST, ZGRF1, PPEF2, MRPS30, PARG, LRRC8B, PRKD3, TBC1D24, RPS6KC1, TMEM161B, AC096949.1, USP34, TTBK2,
ZMYM4, N4BP3, RSBN1L, SP4, AHI1, ZNF460, SENP6, OXNAD1, PPP1R9A, MDN1, PARGP1, ATP2B1, CCSER1, ZBTB44, INO80, MPHOSPH9, AKAP9, FAF1, NPAT, EML6, NF1, PCNX1, HMBOX1, NEK4, VPS13D,
WDR7, SLC8A1, RP11-16E23.4, LMBR1, H2AC6, SNX29, IGSF11, TXNDC16, PLLP, ZNF594, PPM1A, DPY19L2P2, PMS2P3, LRBA, ZNF250, INTS2, CEP192, SLC1A2, ZDHHC21, KRIT1, MAP3K1, UBR3, SMG1P1, ELF2, ALG10B,
GAN, RP11-176H8.1, MAN1A2, ANKRD26, AC026348.1, CCNT1, NPHP4, ZNF736, CEP44, YAF2, ARHGAP12, TTC33, CCDC66, RBM17P4, KLHL24, ZNF800, DOCK3, NIPBL, SLC37A3, ATAD2B, ZNF484, TBL1XR1, PNRC1, H4C2, COP1,
ANKRD12, DNHD1, KDM5A, ARFGEF1, XRN1, ZNF514, PCF11, GRK4, AGTPBP1, SSTR5, WDR41, ZNF252P, FGD4, ARID2, EXOSC6, FSBP, ZC3H14, SSX2IP, RP11-849F2.7, RREB1, PGGT1B, GPATCH2L, ZNF780B, ZCCHC7, AC002400.1,
SETD2, ZNF91, PARD3, AC011330.5, CHD6, LRRC49, FBXL4, RP11-231C14.6, RP11-274B21.1, DPY19L1P1, ANKAR, ZNF544, FARP2, LIN7C, MED13, LRIG2, RC3H1, SPG11, RO60, FSD1L, AFTPH, VEZT, SCLT1, EFCAB13, PDE4D,
RASAL2, SPATA7, SMG1P4, AVL9, ZNF516, INTS10, ZNF518A, RAD54B, H2AC20, KIAA1614, USP37, KIF27, DOP1A, MARCHF1, USP45, SMAD2, RLF, SDHAP1, RP11-1415C14.3, CAMSAP1, NAA35, POU2F1, BLTP1, NDUFS1, TMED8,
RALGAPA1P1, DIP2B, ZNF462, ZNF624, LMBRD2, ACVR2A, KDM5B, VPS50, SLC38A9, TMEM232, ZSCAN29, BANP, ZNF394, SFMBT2, GUSBP1, TBCEL, RP11-123C21.3, MKRN3, OMA1, DHX8, SLAIN1, CEP128, DNM1P47, LIFR, NRDE2,
SMG1P6, PALS2, ZNF638, GLRX5, FAM171B, TANGO6, PUM1, RP11-329J18.4, LARP1B, CCDC7, PCDHAC1, FNTA, RAB3GAP2, RBM15, HFM1, SCAPER, NEMF, DDX6, SBF2, BBS9, YY1AP1, RSBN1, FAM185A, RP11-5N19.3, PTPN13
